Relations of Homo sapiens FXR2 in MSigDB transcription factor motif sets, through Pathway Commons

FXR2 has its expression controlled by CREB1; E2F1; E4F1; GTF3A; LEF1; MAX; MAZ; MYB; MYC; NRF1; OR5I1; PAX5; SP1; SP3; ZBTB14.